positive regulation of B cell apoptotic process (GO:0002904)
Mus musculus, miEAA, GO Annotations indirect mature

microRNAs (16):
- mmu-miR-23a-3p
- mmu-miR-30e-5p
- mmu-miR-9-5p
- mmu-let-7e-5p
- mmu-miR-709
- mmu-miR-122-5p
- mmu-miR-26a-5p
- mmu-miR-467a-5p
- mmu-miR-466l-3p
- mmu-let-7b-5p
- mmu-miR-129-5p
- mmu-miR-451a
- mmu-miR-692
- mmu-miR-449a-5p
- mmu-let-7c-5p
- mmu-miR-27a-3p
